# Uridine-5'-Diphosphate

Organism: Homo sapiens
Source: Probes & Drugs

Targets (13):
- BLM (BLM RecQ like helicase): biochemical pActivity 7.45
- GLF: biochemical pActivity 4.46
- GPR17 (G protein-coupled receptor 17): agonist; biochemical pActivity 7.38
- KCNJ8 (potassium inwardly rectifying channel subfamily J member 8): agonist
- LMNA (lamin A/C): biochemical pActivity 5.35
- OGT (O-linked N-acetylglucosamine (GlcNAc) transferase): biochemical pActivity 5.75
- P2RY14 (purinergic receptor P2Y14): agonist; biochemical pActivity 7.13; cellular pActivity 7.3
- P2RY2 (purinergic receptor P2Y2): cellular pActivity 4.78
- P2RY4 (pyrimidinergic receptor P2Y4): cellular pActivity 4.85
- P2RY6 (pyrimidinergic receptor P2Y6): agonist; biochemical pActivity 6.5; cellular pActivity 7.04
- PMP22 (peripheral myelin protein 22): biochemical pActivity 4.07
- RFBD: biochemical pActivity 4.27
- THRB (thyroid hormone receptor beta): biochemical pActivity 4.0
